PMC6547541-13059 2019 1713 MOESM2 ESM.xlsx-Clo DN-Unnamed 17
Homo sapiens, Enrichr library Rummagene signatures

Study: PMC6547541
Set type: gene sets mined from supplementary tables of open-access papers
Resource: https://rummagene.com/

Labelled down (319):
MIDN, GPRC5C, ZSCAN5A, SLC25A19, MTA2, PRCC, KLHL18, ULBP1, FDXR, DUS3L, NOM1, ZNF768, MEN1, IL17RE, RIPOR1, KHSRP, ZNF629, SMPDL3B, DGAT1, SLC66A2, WIPF2, PPCDC, RNF144A, POLR3H, ITPRID2,
GSTM5, GSTA2, DHX34, ZSCAN5B, CTIF, VARS2, SHPK, VHL, BCL6, CIC, PDSS2, JOSD1, UBXN8, SLC31A1, H1-0, STX5, DENND2B, DHX37, PABPC4, ENGASE, TMEM134, SPAG9, UTP14C, SEC24B, SULT1A2,
CIAPIN1, NME1-NME2, ULBP2, HM13, TICAM1, ZMIZ2, SLC35E1, EIF2AK4, TLNRD1, ZNF384, TP53INP1, SARS2, PGPEP1, MAPKAPK3, RAPGEF1, HAMP, CROCC, GOLIM4, MAGOH, RB1CC1, SBF1, ZNF362, ZFAND3, MCM7, SEMA4B,
MAD1L1, SULT1A1, ZNF664, MKNK2, SPSB3, EDEM2, JAG2, MGRN1, H1-2, GSTM4, PCSK7, ZSCAN5DP, FYRD1, SH3BP5L, MCCC2, TAF8, HIRA, IRF7, GRHPR, CLASRP, DDX11L8, ZNF444, MPV17L, MYBBP1A, ORMDL3,
DDA1, RBPJ, TCF19, GAK, RPS2, SCRIB, SLC22A25, NME2, CC2D1A, TCFL5, MBD6, SLC2A8, NDST1, MTG1, FBP1, SRCAP, FMO5, PPRC1, RPS6KB2, ORC1, MBD2, SPRY1, RFT1, ZNF598, SLC22A9,
FZD2, DDX12P, PEX26, PPP1R16A, TLCD2, TP53I11, TAF1D, NCAPD2, PHETA1, CRAT, TMEM129, CHEK2, TMEM201, CAMK1, MRTFA, EMSY, TMEM220, DELE1, RPUSD1, MUC3A, SLC22A10, TRABD, SLC25A30, RNF167, NME2P1,
TRIM36, NUDT22, TTC38, POLR2A, MON1B, GSTM1, RLIM, TTLL5, SAMHD1, DDX49, SULT1A4, SULT1A3, CTSC, ZNF213, FKBP15, PTK2B, RNPEPL1, TCERG1, UTP14A, GNPTAB, COQ4, SP1, GANAB, PIGO, SLC25A16,
PGAP3, OCEL1, ULBP3, PLEC, ZSCAN5C, PRKDC, BRD2, NCOA2, BCAR1, PTPA, NACC1, GSTA5, HES6, WIZ, CDC34, PBX1, SETMAR, GET4, TBC1D13, POLD1, TMEM223, BCKDK, WIPI2, GATC, SPRED2,
DDX11, OPLAH, SNRPA, PHRF1, MRPS16, STOX1, PMM2, H2AC4, SEMA4G, TRIM62, EEF2K, TRIM8, SPAG17, BRAT1, CAMK1D, GFUS, GFER, PARP10, USP42, U2AF2, MGLL, CBX4, SLC4A2, ZFHX3, DDX6,
PORCN, SETD1B, EXOSC5, RPL39, EMID1, KLC4, PDCD11, ZNF710, CTNND1, GSTA1, TBCD, SRRD, ZC3H7B, MAPK7, PTDSS2, FBLN5, GSTA3, KCNMB3, NPAS2, SHKBP1, TMEM63B, NUP85, LTBR, MED25, NIPAL2,
ITPKA, TOMM40, FBRS, MUC4, IRAK1, OGFR, INPPL1, TRIB2, FAM168B, RABEP2, ZNF609, RANBP10, MRI1, MAP2K3, DPP9, PROSER1, MLLT1, ZNF524, ZNF326, TOMM40L, OTC, INTS1, HNRNPUL1, KBTBD12, STIM1,
SYVN1, GNPNAT1, MTR, TAF1C, MLXIP, TTC23, E2F1, CARM1, IREB2, SYMPK, GTF2H4, H2AC8, HCFC1, CCNE1, NET1, WDR13, NOL6, SPTY2D1, MBTD1, CES2, ZBTB7A, OTUD7B, KDM2A, SNRNP70, NAA10,
ZBTB16, CLPB, SLC25A15, TTLL12, SLC39A7, POLR2H, TFE3, RPS6KA4, MCU, SLC35D2, ARHGEF19, TXNRD2, PCNX3, CTDSP1, NAA60, MUC3B, PIP5K1C, OSBPL7, RPL22L1
